Organism: Homo sapiens
Source: miEAA, NPInter mature

microRNAs (51):
- hsa-miR-340-3p
- hsa-miR-325
- hsa-miR-320c
- hsa-miR-93-3p
- hsa-miR-600
- hsa-miR-4289
- hsa-miR-548d-3p
- hsa-miR-369-3p
- hsa-miR-3143
- hsa-miR-320a-3p
- hsa-miR-550a-5p
- hsa-miR-92a-2-5p
- hsa-miR-466
- hsa-miR-4275
- hsa-miR-302c-3p
- hsa-miR-577
- hsa-miR-644a
- hsa-miR-1294
- hsa-miR-4299
- hsa-miR-205-3p
- hsa-miR-219a-2-3p
- hsa-miR-1324
- hsa-miR-147a
- hsa-miR-1225-3p
- hsa-miR-138-2-3p
- hsa-miR-208a-3p
- hsa-miR-409-3p
- hsa-miR-33a-3p
- hsa-miR-1911-3p
- hsa-miR-9-3p
- hsa-miR-708-3p
- hsa-miR-7-1-3p
- hsa-miR-27b-3p
- hsa-miR-613
- hsa-miR-28-3p
- hsa-miR-371a-3p
- hsa-miR-320b
- hsa-miR-425-3p
- hsa-miR-30b-3p
- hsa-miR-320d
- hsa-miR-3190-5p
- hsa-miR-130b-3p
- hsa-miR-1244
- hsa-miR-541-3p
- hsa-miR-497-3p
- hsa-miR-655-3p
- hsa-miR-320e
- hsa-miR-3139
- hsa-miR-493-3p
- hsa-miR-452-3p
- hsa-miR-654-3p

microRNA set: GRIA4
